# Dlip3 (Dorsal interacting protein 3)

Organism: Drosophila melanogaster
Source: TFLink, small- and large-scale evidence

Targets (80):
- Arl1 (ADP ribosylation factor-like 1)
- brm (brahma)
- brwl (brickwall)
- Bulli (bulli)
- CenG1A (Centaurin gamma 1A)
- CG10147 (uncharacterized protein)
- CG10555 (uncharacterized protein)
- CG1142 (uncharacterized protein)
- CG11710 (uncharacterized protein)
- CG1275 (uncharacterized protein)
- CG12772-RA
- CG13887 (uncharacterized protein)
- CG13887-RB
- CG13887-RC
- CG13901 (uncharacterized protein)
- CG14796-RA
- CG15784 (uncharacterized protein)
- CG1607 (uncharacterized protein)
- CG1662 (uncharacterized protein)
- CG17646 (uncharacterized protein)
- CG17646-RA
- CG1792 (uncharacterized protein)
- CG18549 (uncharacterized protein)
- CG2004 (uncharacterized protein)
- CG30457 (uncharacterized protein)
- CG32022 (uncharacterized protein)
- CG32115 (uncharacterized protein)
- CG5611 (uncharacterized protein)
- CG6511 (uncharacterized protein)
- CG7369 (uncharacterized protein)
- CG8320 (uncharacterized protein)
- CHMP2B (Charged multivesicular body protein 2b)
- Cnx99A (Calnexin 99A)
- Dus2 (Dihydrouridine synthase 2)
- eIF2Bbeta (eukaryotic translation initiation factor 2B subunit beta)
- eIF6 (eukaryotic translation initiation factor 6)
- Elp5 (Elongator complex protein 5)
- Fbxl4 (F box and leucine-rich-repeat gene 4)
- fws (four way stop)
- Gprk2 (G protein-coupled receptor kinase 2)
- Hers (Histone gene-specific Epigenetic Repressor in late S phase)
- HmgZ (HMG protein Z)
- Hrd3 (HMG-coA reductase degradation 3)
- IntS11 (Integrator 11)
- Kap-alpha3 (karyopherin alpha3)
- l(2)gd1 (lethal (2) giant discs 1)
- l(3)04053 (lethal (3) 04053)
- Lon (Lon protease)
- mal (maroon-like)
- Mkk4 (MAP kinase kinase 4)
- mRpS23 (mitochondrial ribosomal protein S23)
- Mtl (Mig-2-like)
- Mur2B (Mucin related 2B)
- numb (numb)
- Nup37 (Nucleoporin 37kD)
- Oatp30B (Organic anion transporting polypeptide 30B)
- Oatp30B-RC
- p53 (p53)
- Pex11
- PIG-F (Phosphatidylinositol glycan anchor biosynthesis class F)
- PlexB (Plexin B)
- PNPase (Polynucleotide phosphorylase)
- prage (prage)
- PTPMT1 (Protein tyrosine phosphatase, mitochondrial 1)
- px (plexus)
- px-RC
- Reps (RALBP1 associated Eps domain containing)
- RpS27 (Ribosomal protein S27)
- Rubicon (rubicon)
- SLIRP2 (SRA stem-loop interacting RNA binding protein 2)
- Son (Son RNA binding protein)
- SrpRbeta (Signal recognition particle receptor beta)
- su(r) (suppressor of rudimentary)
- swa (swallow)
- Tcs5 (Threonyl-carbamoyl synthesis 5)
- THADA (THADA)
- Ugalt (UDP-galactose transporter)
- unc-5 (unc-5)
- Wdr24 (WD repeat domain 24)
- Ype (Yippee)
